Phenotype: abnormal splenocyte proliferation
Species: Mus musculus
Database: Mouse Genome Informatics, Mammalian Phenotype annotations of single-gene genotypes
Description: anomaly in the ability of a splenocyte cell population to undergo expansion by cell division
Identifier: MP:0009334
Synonyms: abnormal spleen cell proliferation
Parent terms: is a abnormal cell proliferation; is a abnormal splenocyte physiology
Child terms with annotated genes: decreased splenocyte proliferation (18); increased splenocyte proliferation (14)

Genes whose perturbation gives this phenotype (1):
- Sigirr (single immunoglobulin and toll-interleukin 1 receptor (TIR) domain): Sigirr<tm1Lix>/Sigirr<tm1Lix> PMID:12925853

Further genes annotated to more specific terms (32):
Mtor Ntan1 Ccne1 Chi3l1 Ctc1 Ifngr1 Ifng Crlf2 Cd247 Bmi1 Vdr Ticam1 Cd28 Trp53 Cxcl10 Prkcq Oprm1 Tlr7 Cbx2 Apex2 Timd4 Eef1e1 Tnfrsf9 Tlr2 Il2
Pomc Flg Rnf128 Ccr2 Tnfsf14 Ptpn6 Cdkn2a
